# Activated naive CD8+ T cell, Peripheral blood

Organism: Homo sapiens
Source: CellMarker 2.0
Tissue: Peripheral blood
Condition: normal

Marker genes (2):
- CD69 (CD69 molecule): experiment (PMID 33815388)
- CD45RA: experiment (PMID 33815388)

Papers: Single Cell Analysis of Blood Mononuclear Cells Stimulated Through Either LPS or Anti-CD3 and Anti-CD28. Frontiers in immunology 2021 (PMID 33815388)
